negative regulation of hepatocyte growth factor production
Canis lupus familiaris, Gene Ontology annotations

Any process that stops, prevents, or reduces the frequency, rate, or extent of hepatocyte growth factor production.

Identifier: GO:0032686
Synonyms: down regulation of hepatocyte growth factor production; down-regulation of hepatocyte growth factor production; downregulation of hepatocyte growth factor production; negative regulation of HGF production; negative regulation of scatter factor production
Parent terms: is a negative regulation of cytokine production; is a regulation of hepatocyte growth factor production; is a negative regulation of protein metabolic process
Regulates: negatively regulates hepatocyte growth factor production
Aspect: biological process
Evidence codes: IEA electronic annotation

Genes annotated directly (1):
- INHBB (inhibin subunit beta B): involved in, IEA
